Organism: Homo sapiens
Source: CellMarker 2.0
Tissue: Lymph
Condition: Non-Hodgkin's Lymphoma

Marker genes (22):
- ALK (ALK receptor tyrosine kinase): experiment (PMID 32444689)
- CD28 (CD28 molecule): experiment (PMID 32444689)
- CD3: experiment (PMID 32444689)
- CD4 (CD4 molecule): experiment (PMID 32444689)
- CD45RO: experiment (PMID 32444689)
- CD5 (CD5 molecule): experiment (PMID 32444689)
- CD8A (CD8 subunit alpha): reported as CD8; experiment (PMID 32444689)
- CXCL13 (C-X-C motif chemokine ligand 13): experiment (PMID 32444689)
- CXCR5 (C-X-C motif chemokine receptor 5): experiment (PMID 32444689)
- FOXP3 (forkhead box P3): experiment (PMID 32444689)
- GATA3 (GATA binding protein 3): experiment (PMID 32444689)
- GRB: experiment (PMID 32444689)
- ICOS (inducible T cell costimulator): experiment (PMID 32444689)
- INF γ: experiment (PMID 32444689)
- LAG3 (lymphocyte activating 3): experiment (PMID 32444689)
- PDCD1 (programmed cell death 1): reported as PD1; experiment (PMID 32444689)
- PRF: experiment (PMID 32444689)
- TBX21 (T-box transcription factor 21): reported as TBET; experiment (PMID 32444689)
- TCR α: experiment (PMID 32444689)
- TCR β: experiment (PMID 32444689)
- TCR γ: experiment (PMID 32444689)
- TCR δ: experiment (PMID 32444689)

Cell type: T cell, Lymph, Non-Hodgkin's Lymphoma
Cell Ontology: CL:0000084
Papers: Combining gene expression profiling and machine learning to diagnose B-cell non-Hodgkin lymphoma. Blood cancer journal 2020 (PMID 32444689)
